GTF2IRD2B (GTF2I repeat domain containing 2B)
Homo sapiens, ChEA3 tissue library, adipose

Content: genes co-expressed with the factor in samples of this tissue

Co-expressed genes (300):
AP000347.2, GATAD1, EEF2K, BICRAL, N4BP2L2, PIGL, ZC3H6, ZNF280D, MDM4, NBPF14, EIF4EBP2, EBF1, SECISBP2, KANSL1L, TRMT10B, CFLAR, ARHGEF7, ZBTB44, SMARCA2, WHAMMP3, ANKRD12, CAPS2, ALPK1, DMAC2L, B4GALNT2,
ZNF704, PER3, NSD3, EFHC1, RRN3P1, THSD7A, ZNF529, SP1, PCDHB16, TSHZ2, FAM13A, SHE, ZNF875, TRPV1, ENOSF1, FBXO25, HYCC2, SIK2, OGA, TNRC6A, SCAND2P, PPP1R12B, STARD9, ABCA10, TFDP2,
ZNF611, CEP68, ZNF514, UBAP1L, INO80D, SESTD1, CNTNAP3B, DIAPH2, TMEM63A, ZNF431, FOXN3, TAF8, PHLDB1, AC024560.3, ANKRD40, ERICH1, L3MBTL1, NPIPB4, ATG14, CARINH, NCBP3, CENATAC, CYP46A1, ZNF621, TNS1,
FOXJ3, TPCN2, NPIPB5, ABCA9, DENND11, ATF7IP, ZNF264, AR, DYNAP, ANGEL2, HPS4, KANSL3, KLHL3, ATP9A, WASH5P, ZNF7, NKTR, ZNF224, ABLIM1, KDM3B, LRRC37A2, EZH1, ITSN2, GABRE, GARNL3,
SCAF11, CACHD1, NFIB, KLF8, SOX5, NUMA1, ZSCAN30, ZNF429, PELI2, ZNF292, ATOSA, CASP10, GPRASP1, RP11-1023L17.1, ZNF33A, BCL2, ZNF736, ABO, CFAP69, BX004987.1, TAF1, NR2C2, RBMS3, RALGAPA2, MARCHF6,
RP11-504P24.3, POLI, MAGI2, ZKSCAN8, GPR155, TCF4, ZNF160, SENP6, POGZ, FPGT-TNNI3K, GABPB2, SASH1, CSPG4P12, SUN1, NRDE2, EPC1, GHR, MED13L, BLTP1, RCOR3, PGM5, KMT2E, CLASP2, TACC1, NBPF19,
CEP126, BAZ2B, PLEKHH2, NFAT5, KLHL24, NBPF10, RBM5, PPM1L, EFCAB13, DENND6A, CTD-2554C21.2, BAZ2A, ECHDC2, RP11-33B1.1, GSE1, NCOA1, SZT2, WDFY2, ELF2, NOD1, CFAP70, KANSL1, STAG3L5P, SLC68A2P, BRD10,
SYNE3, RBMS2, SNRK, PFN1P2, DNAAF9, STAG3L3, APOL6, BTBD8, DNM3, DET1, PLEKHA5, KRIT1, NUP214, ZNF780B, ANKRD36B, ZNF441, KCTD18, RNF38, IKBKB, ATF7IP2, SMARCC2, PGR, MPV17L, LPP, INTS3,
DDX17, EPB41L2, ZNF471, FGD5, CWF19L2, ZFP14, GALR1, ASPA, MRTFB, WDR33, CDS2, NFIA, ARID4A, SH3D19, CTNND1, RP11-213G2.3, DMD, MARF1, LYST, CEP95, MON2, DRC8, SNTB2, ZNF493, UVSSA,
SORBS1, ITFG2, FIGN, MSS51, HP1BP3, UVRAG, PEX1, CECR7, MYO5C, WDR27, STAT5B, MCC, AQP7, MLLT10, RABL2A, CCSER1, CREBRF, KLF11, SSBP2, LRIG2, TBC1D2B, SEPTIN7P2, ESYT2, FAXDC2, CH17-472G23.4,
SGK3, RNF180, OSBPL2, RBM28, DNHD1, SMAD2, AGBL3, FMO5, ZNF662, SNX1, SHROOM4, RMND5A, DGKE, EXOC6B, AGO4, CFAP44, ELK4, PZP, APBB2, MBTD1, NTRK2, AFDN, MKLN1, ARPIN, PTPRB,
GARRE1, TCF7L2, PHLDB2, CTD-2245F17.3, CYP4X1, EPAS1, MAN2A2, C2CD2, ABCA5, DMTF1, PTGR3, CELF2, PCF11, ATXN1L, HERC1, MAGI1, KIAA1671, ZNF592, AFF1, TUBGCP3, ANO2, WASF2, RP11-96C23.11, CRY2, COBLL1
